RPL39L (Homo sapiens): relations recorded in curated interaction databases

RPL39L interacts with CCNDBP1 (IntAct/BioGRID) [PMID 25416956, 31515488]; NRAS (BioGRID) [PMID 30639242]; SRPK2 (IntAct/BioGRID) [PMID 23602568].
RPL39L is in a complex with RNA28S5 (IntAct) [PMID 14681455, 25901680, 30075139]; RNA5-8S5 (IntAct) [PMID 14681455, 25901680, 30075139]; RNA5S17 (IntAct) [PMID 14681455, 25901680, 30075139]; RPL10A (IntAct) [PMID 14681455, 25901680, 30075139]; RPL10L (IntAct) [PMID 14681455, 25901680, 30075139]; RPL11 (IntAct) [PMID 14681455, 25901680, 30075139]; RPL12 (IntAct) [PMID 14681455, 25901680, 30075139]; RPL13 (IntAct) [PMID 14681455, 25901680, 30075139]; RPL13A (IntAct) [PMID 14681455, 25901680, 30075139]; RPL14 (IntAct) [PMID 14681455, 25901680, 30075139]; RPL15 (IntAct) [PMID 14681455, 25901680, 30075139]; RPL17 (IntAct) [PMID 14681455, 25901680, 30075139]; RPL18 (IntAct) [PMID 14681455, 25901680, 30075139]; RPL18A (IntAct) [PMID 14681455, 25901680, 30075139]; RPL19 (IntAct) [PMID 14681455, 25901680, 30075139]; RPL21 (IntAct) [PMID 14681455, 25901680, 30075139]; RPL23 (IntAct) [PMID 14681455, 25901680, 30075139]; RPL23A (IntAct) [PMID 14681455, 25901680, 30075139]; RPL24 (IntAct) [PMID 14681455, 25901680, 30075139]; RPL27 (IntAct) [PMID 14681455, 25901680, 30075139]; RPL27A (IntAct) [PMID 14681455, 25901680, 30075139]; RPL28 (IntAct) [PMID 14681455, 25901680, 30075139]; RPL29 (IntAct) [PMID 14681455, 25901680, 30075139]; RPL3 (IntAct) [PMID 14681455, 25901680, 30075139]; RPL30 (IntAct) [PMID 14681455, 25901680, 30075139].
RPL39L is in a complex with RPL31 (IntAct) [PMID 14681455, 25901680, 30075139]; RPL32 (IntAct) [PMID 14681455, 25901680, 30075139]; RPL34 (IntAct) [PMID 14681455, 25901680, 30075139]; RPL35 (IntAct) [PMID 14681455, 25901680, 30075139]; RPL35A (IntAct) [PMID 14681455, 25901680, 30075139]; RPL36 (IntAct) [PMID 14681455, 25901680, 30075139]; RPL37 (IntAct) [PMID 14681455, 25901680, 30075139]; RPL37A (IntAct) [PMID 14681455, 25901680, 30075139]; RPL38 (IntAct) [PMID 14681455, 25901680, 30075139]; RPL4 (IntAct) [PMID 14681455, 25901680, 30075139]; RPL41 (IntAct) [PMID 14681455, 25901680, 30075139]; RPL5 (IntAct) [PMID 14681455, 25901680, 30075139]; RPL6 (IntAct) [PMID 14681455, 25901680, 30075139]; RPL7 (IntAct) [PMID 14681455, 25901680, 30075139]; RPL7A (IntAct) [PMID 14681455, 25901680, 30075139]; RPL8 (IntAct) [PMID 14681455, 25901680, 30075139]; RPL9 (IntAct) [PMID 14681455, 25901680, 30075139]; RPL9P7 (IntAct) [PMID 14681455, 25901680, 30075139]; RPL9P8 (IntAct) [PMID 14681455, 25901680, 30075139]; RPLP0 (IntAct) [PMID 14681455, 25901680, 30075139]; RPLP1 (IntAct) [PMID 14681455, 25901680, 30075139]; RPLP2 (IntAct) [PMID 14681455, 25901680, 30075139]; UBA52 (IntAct) [PMID 14681455, 25901680, 30075139].